regulation of cell adhesion
Drosophila melanogaster, Gene Ontology annotations

Any process that modulates the frequency, rate or extent of attachment of a cell to another cell or to the extracellular matrix.

Identifier: GO:0030155
Parent terms: is a regulation of cellular process
Regulates: regulates cell adhesion
Child terms with annotated genes: negative regulation of cell adhesion (16); regulation of cell-substrate adhesion (7); regulation of cell-cell adhesion (30); regulation of cell adhesion mediated by integrin (4); positive regulation of cell adhesion (16)
Aspect: biological process
Evidence codes: IBA biological aspect of ancestor; IEA electronic annotation; IGI genetic interaction; IMP mutant phenotype

Genes annotated directly (3):
- Hakai (hakai): involved in, IBA
- LanA (Laminin A): involved in, IEA
- pyd (polychaetoid): involved in, IGI with rst PMID:18423436; IGI with shg PMID:18423436; IMP PMID:18423436

Further genes annotated to more specific terms (40):
aop, aos, arm, baz, Burs, by, CG10939, CG5554, disco-r, eater, Fhos, Gbp1, hh, Lar, Lkb1, mbt, Mer, muskelin, N, Osi17, par-1, Pgant3, PlexB, POSH, pygo,
Rac1, Rap1, Ret, RhoL, rk, robo1, robo2, Sema2b, sli, Ten-a, Ten-m, Tig, Timp, tkv, Zasp52
